Organism: Homo sapiens
Source: MSigDB 2026.2.Hs, GO biological process

Members (19):
- PPP1R9B (protein phosphatase 1 regulatory subunit 9B)
- OXT (oxytocin/neurophysin I prepropeptide)
- TNF (tumor necrosis factor)
- DRD4 (dopamine receptor D4)
- RGS4 (regulator of G protein signaling 4)
- EDN1 (endothelin 1)
- RGS2 (regulator of G protein signaling 2)
- SOD1 (superoxide dismutase 1)
- SLC1A1 (solute carrier family 1 member 1)
- FOSB (FosB proto-oncogene, AP-1 transcription factor subunit)
- RGS17 (regulator of G protein signaling 17)
- EDNRA (endothelin receptor type A)
- ITGAM (integrin subunit alpha M)
- CNR2 (cannabinoid receptor 2)
- GRM5 (glutamate metabotropic receptor 5)
- RGS9 (regulator of G protein signaling 9)
- DRD2 (dopamine receptor D2)
- CALM3 (calmodulin 3)
- RANBP2 (RAN binding protein 2)

Gene set: GOBP_RESPONSE_TO_AMPHETAMINE
response to amphetamine
Exact source: GO:0001975
